Organism: Escherichia coli K-12
Source: Gene Ontology annotations
Aspect: biological process
Evidence codes: IDA direct assay; IMP mutant phenotype

Genes annotated directly (3):
- panD (aspartate 1-decarboxylase proenzyme): acts upstream of or within, IDA PMID:9169598
- psd (phosphatidylserine decarboxylase proenzyme): acts upstream of or within, IMP PMID:2406271
- iaaA (isoaspartyl dipeptidase proenzyme): acts upstream of or within, IMP PMID:18334484

GO term: protein autoprocessing
Processing which a protein carries out itself. This involves actions such as the autolytic removal of residues to generate the mature form of the protein.
Identifier: GO:0016540
Parent terms: is a protein processing
